# STAMBPL1

Organism: Homo sapiens
Source: miEAA, miRTarBase mature

microRNAs (24):
hsa-miR-103a-3p, hsa-miR-1237-3p, hsa-miR-1248, hsa-miR-130a-5p, hsa-miR-192-5p, hsa-miR-215-5p, hsa-miR-23a-3p, hsa-miR-23b-3p, hsa-miR-23c, hsa-miR-412-3p, hsa-miR-4633-5p, hsa-miR-4778-3p, hsa-miR-508-5p, hsa-miR-5197-5p, hsa-miR-548p, hsa-miR-6512-3p, hsa-miR-6720-5p, hsa-miR-6754-3p, hsa-miR-6837-3p, hsa-miR-6849-3p, hsa-miR-6868-3p, hsa-miR-766-3p, hsa-miR-885-5p, hsa-miR-941
